Organism: Mus musculus
Source: miEAA, GO Annotations indirect mature

microRNAs (16):
- mmu-miR-19b-3p
- mmu-miR-181a-5p
- mmu-miR-29b-3p
- mmu-miR-149-5p
- mmu-miR-129-2-3p
- mmu-miR-362-5p
- mmu-miR-129-5p
- mmu-miR-3085-3p
- mmu-miR-136-5p
- mmu-miR-129-1-3p
- mmu-miR-3064-5p
- mmu-miR-23a-3p
- mmu-miR-873a-5p
- mmu-miR-758-3p
- mmu-miR-466q
- mmu-miR-1896

microRNA set: protein K11-linked deubiquitination (GO:0035871)
